Organism: Homo sapiens
Source: Harmonizome dataset Pathway Commons Protein-Protein Interactions
Set type: interacting protein
Association: protein-protein associations from low-throughput or high-throughput protein-protein interaction data
Measurement: association by data aggregation

Genes (1380):
SNAPIN, KRT33A, VPS51, U2SURP, KTN1, CHERP, RPS25, MYO15B, EXOSC6, HDLBP, GSPT1, QARS, HCLS1, SNAPC4, TRUB1, H2AC1, COG1, PELO, CNOT9, MATR3, CD44, MYO18A, TUBB4A, DDX41, CAT,
CARS1, ITGB4, PRKCD, BPNT1, MYH11, RAVER1, OTULINL, FLNB, ERCC6L, CLGN, INTS8, ANXA6, RPS6KA3, MBD3, SF3A1, GOLGB1, CDH1, SF3B2, EPB41L3, ARRB2, PPP6C, MSH2, DARS1, ARF4, CDKN2AIP,
FKBP8, ELMO2, COPE, EXOC2, STON2, PAXIP1, PELP1, AP1S2, AP1S1, NR2F2, CNOT11, CYRIA, USP15, ANO5, ITGAV, ADD1, MIF, PRKACA, RAB5C, SERBP1, FEN1, ITGA6, PPIA, POGZ, MCM2,
MAP2K7, KIF21A, TUBGCP4, HSD17B4, CYTH1, RCOR1, TRIP10, NPM1, PSMD3, DUSP23, ALDH18A1, WDR33, MTA2, ANKRD28, PURA, CLP1, ELAVL1, SLC25A24, FAR1, PUM1, RBM45, GTF3C4, GNAI3, PPP2CB, LANCL1,
CHD1L, ATP5F1B, SF3B4, PRDX1, PFKP, GRK2, IQGAP1, EIF3M, SHBG, ATAD1, ZW10, TAGLN2, EIF2S1, CWC15, METTL13, BCR, KLC1, CDC27, SLC7A5, TUBB3, EIF3H, CAP1, ATP2B1, SNRPA, USP48,
USP39, HLA-B, B3GAT3, EXOSC10, NR2F6, CARD10, PRMT1, DDX46, CTTN, PTPRF, ITGB2, GALK1, NFKB2, DDX42, SUMO1, DTYMK, SLC2A14, TCP1, AQR, TMOD3, TARDBP, TAF9, HADHB, TRIP13, IPO4,
RPS6KA2, TANC2, TARS1, SRP19, BAIAP2, MAGEE2, GMPS, PDZD8, BCLAF1, EIF2S2, STAT1, FLNC, EGFR, GEMIN4, HNRNPK, MARS1, ARPC3, DYNC1H1, FYTTD1, ZNF638, SRSF6, PSMD7, LGALS3, BZW1, ATF7IP,
HDAC1, RRM1, GNA13, GNA11, INTS3, DDX1, HNRNPF, RPL17, PRPF8, GPS2, GDI1, KIF11, TAF5L, UBC, AP2A1, ATP6V1A, SFN, PCF11, RBBP7, NCSTN, AIMP1, AP2B1, DLST, TMEM109, XRN2,
PARVA, NUMB, KPNB1, SUGT1, APEH, PCNT, DYNC1I2, SLC25A13, RRAS, UBA1, RPL19, PAICS, SERPINB8, RPS26P11, HNRNPA3, MROH1, SRPRA, GATAD2A, PSMD11, NUP37, RBM15, CPSF7, AP1G1, YTHDF1, ACTN4,
GNAL, WAPL, SFI1, RPA3, KIF5B, CHI3L1, NADSYN1, MAPRE1, VSNL1, CEP170, SRSF11, CLASP1, MAGED2, CD9, RNPEP, TAF12, CYRIB, RDX, DIAPH3, RPL4, TUBB1, SF3B1, XPO1, FERMT1, EXOC3,
DDX39B, ORC2, HNRNPC, TAOK1, RAD50, HAT1, RPS15, SMCHD1, MYO6, MYO1D, TUBB4B, RAC1, NCKAP1L, PTER, STAG1, PSMC4, PRMT5, THOC1, ELF2, NTRK2, PRPS2, STXBP5, GNA12, SSUH2, CCNB1,
MYO1B, HSP90B1, IK, DNM1L, ARHGAP8, BTAF1, PDCD6IP, ATXN10, CBS, EIF4G1, FNTB, VRK1, GTF3C3, OPLAH, RHOC, LRRC59, WASHC5, RPS19, RANBP1, LMAN2, TRAF2, MCCC2, INTS6, PDCD10, TNPO1,
ACOT8, PFKM, WDR5, PPFIA1, CDC23, EHD4, SHROOM3, HNRNPAB, SLC3A2, POLR2A, DOCK8, IMMT, RALA, POLE, PLS3, CKAP4, MYL6B, ALDH1L2, AP1M1, AP3B1, HIP1R, KRT36, DNAJC13, CAPG, HTATSF1,
ROCK2, TUBB, CNOT10, RACGAP1, MED12, ERAL1, PAK4, GAPDH, LUC7L2, SRSF4, NDUFS1, RSU1, RFX1, GNA14, PIP4K2C, RHEB, CDC20, PLS1, RPL3, PTBP2, SEC24C, CDC73, TLN1, CUL1, GTF2I,
ACIN1, PICALM, G3BP2, VTA1, ALAD, KDM1A, ABCF3, SRP9, SEC63, NAP1L4, PRPF3, RUVBL1, DOCK1, DRG1, KNTC1, PTGES2, RNF2, STXBP2, APOL2, MVP, COPS6, POTEE, COL17A1, YWHAE, TECR,
CABIN1, EIF3B, EIF3D, RAD18, COPS2, SDCBP, DDX47, PDS5A, LBR, SEPTIN9, DNAJC9, COPS7A, EIF4G3, HNRNPU, XRCC5, RAB8A, MDN1, PTBP1, UPF1, PSMD2, KLC4, NSF, TUBAL3, HADHA, TPD52L2,
CAPZA2, EHMT1, KIF5A, XPO4, PBRM1, ANAPC7, RPS6KA4, ATR, CTNNA1, RACK1, CYTH2, ARHGAP4, S100A9, ITPK1, MUC13, RAB11A, SRP68, LASP1, SNX9, PTBP3, RIOK1, CDK9, MTA3, TBC1D2, NACC1,
SLC2A1, ANXA2, GNAI2, BUB1, IQGAP2, LMO7, NIPBL, EXOC4, IPO8, TP53I3, CES2, IKBIP, SFXN1, PLD2, PABPC4, HSPA12A, DSP, SMG1, ARF6, BZW2, CHEK1, UBL4A, ACTR1A, NUP107, SMN2,
COBLL1, ZWILCH, MSN, DIABLO, RCC2, SEC31B, PSMD1, SEPTIN7, AIP, KIF27, CAPN2, ANXA1, PPM1D, RBM14, M6PR, ATRX, COG4, ATP2B3, AFG3L2, ACSL5, ACTB, COPS4, SREK1, HSDL2, SLC25A12,
PARVB, KARS1, SERPINB6, CLTCL1, EFHD2, SCRIB, VCP, SNRPE, SH3BGRL2, KCTD12, EEF1G, ACSL3, PKN2, H1-10, AP2A2, PSMC3, PDLIM7, NR2C2, PGAM1, CDK2, SF3B3, NELFB, EWSR1, LRRC47, TPD52,
GNAT3, CHD8, NIPSNAP1, FHOD1, CARD9, RAB7A, DNAAF5, MYL12A, TSG101, FLOT2, SPRR1A, MARCKSL1, ZBTB7C, ERCC1, IDH2, DPF2, GTF3C2, CPT1A, ATAD3C, PTPRD, ANLN, SMC4, IKBKG, PSMC5, BMP2K,
MORF4L1, HNRNPH1, HSPA5, ACACA, ATP2A3, POLR1C, SLC1A5, PNN, HNRNPA1, SNCA, SCAMP3, SNRPD3, BRD8, MYO1E, DBR1, EPS8L2, MS4A5, DIAPH1, ELP1, PLRG1, LAP3, LRRC8C, ABCE1, UBN1, OXSR1,
AFG2A, BRD7, CANX, TAF15, MAD1L1, GNAS, IPO9, ASAH1, ERLIN1, ATP6V1H, DNAJA2, TPM3, ARHGEF7, WASF2, RIF1, VPS33B, EPCAM, YEATS4, RAB6A, DDX21, NIBAN2, ESYT1, PSMD12, ZC3HC1, U2AF1,
AKT1, HIRA, ATP1A2, MELK, PCBP2, CPSF2, ILF3, EEF1D, ARRB1, UBQLN2, CDC37, SMARCD1, GTPBP4, ARHGAP1, MEA1, PRPF40A, PHLDA1, ARGLU1, TLN2, MINPP1, SLC25A1, RING1, PDCD6, IDH1, PPP2R1B,
SMARCB1, CTNNA2, ADD3, ADAP1, NCAPD2, ACTN2, HSP90AB1, SURF4, RAB1A, YTHDC2, FUS, TTK, PLA2G4A, EIF5B, SCCPDH, ATAD3A, UBE2M, SRSF7, PHGDH, EPB41L1, POLR2E, NOMO1, SCFD2, CAPZA1, LRWD1,
RFC4, SEC22B, ITGA2, PITPNB, MVB12A, MOGS, RAB10, SFPQ, KIF13A, STAT3, PLEC, FIG4, ALYREF, GCN1, CCT3, PPT1, SFXN3, RBM10, SPTAN1, DDX17, GLMN, XPOT, RPL8, FDFT1, POLD1,
PABPC1, HNRNPR, CDCP1, CLTC, PDXK, PIP, HSP90AA2P, SYNCRIP, NRG1, SHOC2, KNL1, MAP2K2, POLR3D, SLC25A5, PLIN3, HDAC2, IPO7, SSRP1, NOLC1, SMARCA5, INTS12, CDH3, TBC1D4, PRPF6, PARP1,
EPS15L1, DDX23, CHD3, PPP1CB, SEH1L, DDX19A, TUBA4A, RHOB, CPSF4, PLAA, PFKFB2, EXOC7, ARR3, SUN2, G6PD, EEFSEC, PDIA6, ACTA2, INTS13, MYO1F, COPA, ESYT2, SERPINB1, ATP1A4, G3BP1,
BID, OGDH, ATM, ITGB5, COG6, EPPK1, ABCD1, PPIB, GRK3, SMC3, RANBP2, RAB5A, ECT2, PSTPIP2, CPSF3, CDK3, CLTA, ACTG2, SNW1, ITGB1, SVIL, AURKB, YY1, BRD2, MET,
SYMPK, DDOST, WDR77, LRRC40, BABAM1, DMAP1, SMC1A, EIF4A3, LDLRAP1, GATAD2B, RAB12, RFC2, SART1, PKP3, CD59, PLCD3, NIBAN1, COPG2, NAT10, MED16, CREBBP, IQGAP3, SPEN, CFL1, SRP72,
AP2M1, CAPZB, TMEM33, TOMM34, PSMD13, TNPO2, GTPBP1, STARD10, TUBG1, DCTN1, HARS1, CHD7, DNAJC6, ETHE1, ARF1, HSPA2, PPP1CA, HSPA6, VASP, BCAS2, COPS3, HNRNPA0, ARFGEF2, SRP54, ECPAS,
NRDC, SIRT7, EZR, UBE2O, CTNNB1, MUC2, RBM25, PRPF19, EHD1, THOC2, SETX, SDHA, DOCK5, SPTBN1, KHDRBS1, SUPV3L1, MRE11, PRKCA, NBN, SH3BP1, DSTN, SNX2, MYBBP1A, NCKAP1, OGDHL,
TPP1, RPS6KB2, ALDH2, SLC25A11, RPS13, PSMC1, EIF2D, ITGA3, TMOD2, NIPSNAP2, SQOR, HIC2, SRSF1, LRRC1, CUL3, MACF1, CFTR, BAG6, HUWE1, ATP1A3, PCNA, TIAL1, SCYL2, RBM4, SF3A3,
SIN3A, RFC5, CAMK2D, APOB, PPP6R3, EPS15, EFTUD2, COLGALT1, TUBGCP3, CCT5, SRRM1, RBM39, ARHGEF10L, RPS3, IMPDH2, LARS1, FAF1, PSMD6, PKM, KIF2C, COPS5, SNX5, TALDO1, IGF2BP2, TUBA3E,
PUM2, ARCN1, RNF17, SRPK1, HEATR3, ACTG1, SORL1, CCNT1, ZNF326, ARID1A, SNRNP70, SRP14, CUL4B, FASN, ERAP1, ILKAP, XPO6, FLNA, UCHL5, NF1, NSDHL, ARF5, PUF60, UBE2S, MCM4,
EPB41L2, NUF2, MYL12B, TRAP1, ZMPSTE24, EIF4A2, SQSTM1, ATP6V1B2, NAP1L1, RBMX, EXOC5, RBM17, PTTG1IP, STK24, PSMC2, CSE1L, ILF2, LLGL2, ADK, CNOT3, HAUS7, ATP1B3, ATP1A1, MLKL, COASY,
ETV6, SCAF8, IARS1, CDC16, TRMT1L, EIF3E, HSPA8, EEF1A1, KIF4A, PLEK2, TUFM, ACTR2, STX7, CPSF6, BUB1B, CKAP5, RPA1, PHACTR4, TKFC, ENO1, ARF3, NSUN5, RPS14, NCOR1, CDK1,
MAP7, ACSL4, ANXA7, RTCB, HELLS, PWP1, PLOD1, CCDC22, LTN1, RNF130, FAF2, ALDH1B1, COPB1, SYNGR2, REPS1, C11orf58, PSMD14, WASHC4, TNFAIP2, ACSS2, NUP155, NCAPG, DNM1, CTPS2, MORF4L2,
LDHA, PRR4, HSP90AB2P, PRKAG1, RPL24, HNRNPA2B1, KHSRP, MAPK1, HSPD1, PCBP1, CRK, VPS4B, YBX3, NONO, EIF2S3, GULP1, RFC3, GART, ACTN3, LAMP1, VAC14, PPP2R2A, ILK, ANAPC1, RANGAP1,
CCT8, PFKL, SMARCC2, SGTA, SMARCE1, LAS1L, ABCF1, AP2S1, TRIM21, RPL13, STAG2, SHC1, SCP2, SEC23A, ACTL6A, RAB14, SMAD2, SAR1B, LMNA, NEDD4, PDHA1, LIMS1, NEK9, ANPEP, EIF3L,
MAP2K4, NELL1, ETF1, SUSD1, SNRPA1, GTF3C1, AMPH, AKAP8, RNF32-DT, ACADVL, IL1RAPL1, SNAP91, LCP1, GFPT1, NTPCR, EIF3I, TWF1, GNE, VPS36, DDB1, FUBP1, HSP90AA4P, XPO7, GPA33, HLA-H,
TTC39B, MED12L, ARL1, XRCC4, SORBS1, PRKACB, ATP2A2, DDX19B, EPS8, ATP2B2, SEPTIN11, COPS8, ANAPC2, GTF3C5, EIF4G2, CAMK2G, CYFIP1, ENAH, TRIP12, TUBGCP2, CPSF1, WRNIP1, UBXN1, TUBB8, SF3A2,
SNRNP40, KMT2D, SRSF5, LGALS4, ARHGDIB, DHX8, LPCAT2, NFIC, PLEKHA6, PTPN9, DDX3X, SLK, COPG1, RALY, VAMP4, EXOC1, RBM7, RAD21, NECAP2, RABL6, USP24, ACP1, GPN1, NELFCD, EDC4,
PYGB, NDC80, GNPAT, KIF5C, KIFBP, RUVBL2, KANSL1, UBQLN1, CDK12, ORC3, BLM, BABAM2, ANXA4, SGPL1, SEPTIN2, LRRFIP2, EIF2B4, MASP1, STAB1, TUBA1C, IPO5, RALB, RPN1, FANCD2, VIM,
THAP1, ATP4A, SND1, RPLP0, PRP4K, PLCB3, BRIX1, HNRNPD, MYL6, ATL3, GSDME, ARFIP1, CD63, VARS1, KTI12, PLLP, XPO5, EEF2, NUP93, BUB3, SNUPN, SRRM2, ARHGEF1, RAB5B, DNM2,
SRSF3, PIGS, API5, PDIA3, RAC2, RAB11B, AAK1, DYNC1LI2, NUDT4, ACLY, ZC3H15, EBNA1BP2, RPL22, AKR7A2, RBBP5, AGR2, COPS7B, DYNC1LI1, APBB1IP, PHB1, YLPM1, LENG9, KPNA1, RAE1, DDX39A,
UCK2, HSPB1, CNOT12, DDX6, MYH14, CLIC1, ARMC8, CCT4, SMARCA2, FAR2, GBE1, NUP153, UBA7, CYFIP2, MLH1, PLK1, EPB41, UPF2, IKBKB, TFRC, SNX12, VPS13A, BRD4, NUDT21, AP1M2,
NUCLEOLIN, TIMM50, MCM6, DOCK2, TOX4, SRSF2, DHX9, OSBP, USP10, PPP2R1A, ADNP, TRRAP, MAP2K3, NUDC, MTREX, COPZ1, HSP90AA1, SARNP, POLR3E, RFX5, PIK3R4, DHX15, HSPA9, GARS1, SLC7A1,
CYTH3, RPS6KA1, RPN2, AHNAK, U2AF2, RAB15, EPN1, UMPS, AHCY, TPR, ARAP1, RPL31, TMPO, MYO1A, FIP1L1, CTNND1, MYO1C, PDHB, CORO7, TRIM28, MX1, FANCI, PPA2, SNRPB2, TRMT61A,
ST13P4, SERPINB4, DEPDC7, RBBP4, HLTF, AFG2B, PIP5K1C, ATP2B4, CDC5L, RPL12, FCHO2, UBE2N, ATP5F1A, PABPC3, EIF3F, INTS1, ERGIC3, DHCR24, CHD4, AGPS, HMGB1, DNM3, UNC45A, ARHGEF2, RPA2,
INTS9, CDC42, NAA15, CSTA, EIF3G, PHLDB1, MAPK3, SART3, CCT7, RPL23A, FNTA, XRCC6, IWS1, BARD1, ERLIN2, SUPT16H, CUL4A, HNRNPM, EIF4A1, HSP90AB4P, UBE2Q1, TPT1, RPS18, RARS1, DCTN2,
SERAC1, MPP2, ATG7, AGPAT5, SNRPD1, ACBD5, CHMP4B, GNB3, PABPN1, DPYSL2, GET3, CNN2, AP3S1, PARP4, TSPAN8, TOMM70, SCYL1, MAPK8, ELMO1, SLC25A3, SERPINH1, WDR18, CCT6A, LPCAT1, SLC2A3,
CDC42BPB, HBS1L, DAB2, CHMP2A, RNH1, BCL7C, THRAP3, RXRB, BAZ1A, SEC23B, ERBB2, OLA1, CUL2, CASP3, USO1, ACTN1, UBE3C, CSDE1, MCAM, WDR11, AP1S3, WIZ, UBA5, UQCRC2, MARCKS,
MSH6, NACA, MED4, CPNE3, DIDO1, CTPS1, PRCC, SET, TBL1XR1, PAK1, CSTF3, RAN, SMARCC1, GNAO1, COPB2, CCT2, RPL7A, HLA-A, TPX2, CSK, GSTT1, LRPPRC, STRN3, GEMIN6, CLINT1,
GFPT2, ATP2A1, CST4, SENP3, PSMC6, DDX5, SMC2, MARK2, KPNA2, SNRNP200, ANXA11, DHCR7, NCOR2, DNAJA1, PRKDC, RPL36, NCAPH, VDAC2, CNOT1, KRAS, CAND1, AURKA, PTK2B, PPP1CC, SMARCAD1,
SAR1A, MYH9, AARS1, VPS35, VPS33A

Gene set: AP1B1
adaptor-related protein complex 1, beta 1 subunit. Adaptor protein complex 1 is found at the cytoplasmic face of coated vesicles located at the Golgi complex, where it mediates both the recruitment of clathrin to the membrane and the recognition of sorting signals within the cytosolic tails of transmembrane receptors. This complex is a heterotetramer composed of two large, one medium, and one small adaptin subunit. The protein encoded by this gene serves as one of the large subunits of this complex and is a member of the adaptin protein family. This gene is a candidate meningioma gene. Alternative splicing results in multiple transcript variants. [provided by RefSeq, Oct 2009] (NCBI Entrez Gene Database, 162)
Link: http://www.ncbi.nlm.nih.gov/gene/162
